Organism: Homo sapiens
Source: Human Phenotype Ontology gene annotations

Genes with this phenotype in their diseases (1):
- TBX5 (T-box transcription factor 5): Holt-Oram syndrome (OMIM:142900, 1/1)

Phenotype: Ulnar deviation of thumb
Bending or curvature of a thumb towards the ulnar side (towards the ring finger).
Identifier: HP:0006156
Synonyms: Ulnar deviation of the 1st finger
Parent terms: is a Ulnar deviation of finger; is a Deviation of the thumb
